Organism: Xenopus tropicalis
Source: Alliance of Genome Resources disease annotations
Evidence codes: IEA electronic annotation

Associated genes (1):
- trim71 (tripartite motif containing 71, E3 ubiquitin protein ligase): implicated via orthology, IEA based on TRIM71 (Hsa)

Disease: congenital hydrocephalus 4
A congenital hydrocephalus that has material basis in heterozygous mutation in the TRIM71 gene on chromosome 3p22.
Identifier: DOID:0070685
Synonyms: Congenital Communicating Hydrocephalus 1; HYC4; HYDCC1; TRIM71-RELATED CONDITION
Parent terms: is a autosomal dominant disease; is a congenital hydrocephalus; is a communicating hydrocephalus
